Organism: Canis lupus familiaris
Source: Gene Ontology annotations
Aspect: molecular function
Evidence codes: IEA electronic annotation

Genes annotated directly (2):
- SIRT7 (sirtuin 7): enables, IEA
- SIRT6 (sirtuin 6): enables, IEA

GO term: histone H3K18 deacetylase activity, NAD-dependent
Catalysis of the reaction: histone H3 N6-acetyl-L-lysine (position 18) + NAD+ + H2O = histone H3 L-lysine (position 18) + 2''-O-acetyl-ADP-D-ribose + nicotinamide. This reaction transfers an acetyl group attached to a lysine residue in H3K18 to NAD, producing nicotinamide.
Identifier: GO:0097372
Synonyms: NAD-dependent histone deacetylase activity (H3-K18 specific); NAD-dependent histone H3-K18 deacetylase activity; NAD-dependent histone H3K18 deacetylase activity
Parent terms: is a histone deacetylase activity, NAD-dependent; is a histone H3K deacetylase activity
